MCF7
Homo sapiens, Harmonizome dataset CCLE Cell Line Gene CNV Profiles

A immortal human breast-derived cell line cell that has the characteristics: Human cell line derived from breast adenocarcinoma. TKG0479 (Deposited from Tohoku Univ.). (Cell Line Ontology, CLO_0050868)

Set type: cell line
Association: gene-cell line associations by copy number variation of gene across cell lines
Measurement: copy number variation by microarray

High copy number (1171):
BRIP1 SKA2 TEX14 RAD51C LINC00698 LOC400927 MED13 NTRK3 PPM1E TRIM37 EYA2 TBX2 NACA2 TBX4 LINC02875 PRMT6 C3orf49 THOC7 NTNG1 BCAS3 BCAS4 PARD6B MIR4737 RNFT1 CA4
CHCT1 SCARNA20 TBC1D3P1-DHX40P1 HEATR6 APPBP2 WFDC21P RPS6KB1 USP32 LOC653653 PPM1D PTPRG ADAMTS9-AS2 PRICKLE2-AS3 PRICKLE2-AS2 LINC00994 PRICKLE2-AS1 PRICKLE2 CEP15 FEZF2 PTPRG-AS1 ADAMTS9 KCND3 SULF2 LOC100131496 NCOA3
LINC00494 ARFGEF2 PREX1 PECAM1 BMP7 PSMD6 PSMD6-AS2 ATXN7 SNTN SYNPR-AS1 SYNPR MIR4756 SUMO1P1 ZNF217 DOK5 PFDN4 CYP24A1 ZMYND8 LOC729683 LIMD2 GLDN AP4E1 DCAF13P3 SLC9A8 USP8
SPATA2 GABPB1-IT1 MIR4712 GABPB1-AS1 HDC SLC27A2 RNF114 GABPB1 USP50 SPPL2A TRERNA1 TRPM7 MIR21 VMP1 OLFML3 MIR4524B MIR4524A ABCA6 ABCA9 PRKAR1A ABCA10 ABCA8 MIR635 FAM20A WIPI1
SLC16A6 ARSG MIR1266 BCL2L10 GNB5 LEO1 LYSMD2 TMOD2 SCG3 TMOD3 DMXL2 MIR4713 TIPE3 CYP19A1 DCLRE1B BCL2L15 PTPN22 AP4B1 RSBN1 AP4B1-AS1 HIPK1 INTS2 EFCAB3 METTL2A TLK2
TBC1D3P2 STRADA CUEDC1 MRPS23 ATP9A SALL4 PEDS1-UBE2V1 PEDS1 UBE2V1 FAM153CP N4BP3 NHP2 RMND5B DTWD1 FAM227B FGF7 ATP8B4 MIR3678 GRB2 MAPK6 KCNH6 ACE CYB561 TACO1 MAP3K3
ONECUT1 HSF2BP GH2 FTSJ3 PSMC5 TCAM1P DDX42 CSHL1 GH1 CSH2 SMARCD2 PRR29 ICAM2 CD79B CSH1 TUBD1 WDR72 SYT6 SCN4A ABCA5 APOH ARPP19 MYO5C ATOSA MYO5A
CPNE3 MRC2 MARCHF10 MIR645 RIPOR3 AGBL1-AS1 CNGB3 TANC2 CCDC47 LPO MPO CACNG1 OR4D1 OR4D2 EPX MSX2P1 MKS1 DYNLL2 SUPT4H1 VEZF1 SRSF1 HSF5 RNF43 SEPTIN4 MTMR4
HELZ LINC00052 PSMD12 GNA13 PTPRT NOL11 SNORA38B CEBPB UNC13C MIR4738 GALK1 H3-3B SLC25A19 SNAI1 LINC01270 DCAF7 PSKH2 CA3 CA2 KPNA2 LINC00674 LOC440461 AMZ2 MIR634 CACNG5
DEPDC1B MILR1 MIR5047 DDX5 MIR3064 POLG2 RGS9 MIR454 GDPD1 MIR301A PRR11 SMG8 WWP1 RMDN1 LARP6 THAP10 BCAS1 CA1 CCDC170 CADPS SNORD104 SNORA50C ERN1 TEX2 AMZ2P1
TSPOAP1 MIR142 MIR4736 PTPN1 SIKE1 TRIM33 QTGAL UNK MTVR2 DGKE MIR3614 TRIM25 COIL C17orf67 ITGB4 SAP30BP ERLN SMIM5 RECQL5 TSEN54 CASKIN2 TMEM94 LLGL2 MYO15B ATP6V0D2
SLC7A13 AGBL1 ELOVL7 TSPAN3 SCPEP1 C17orf58 BPTF AXIN2 DSCR8 DSCR4 CACNG4 TBX20 CEP95 DHX40 MIR4729 YPEL2 AKAP1 MIR4633 ISOC1 LOC100506384 MIR4460 MIR548AO ADAMTS19 DCAF4L2 PITPNC1
CT62 LRRC49 TYRO3P NRG4 FBXO22-AS1 FBXO22 MIR4313 CIMAP1C DNM1P35 ISL2 CNBD1 PTRH2 GPATCH2 ADNP DPM1 KCNG1 MOCS3 KLHL25 MIR1276 METRNL TSPOAP1-AS1 IDH3A LOC91450 LOC645752 SH2D7 CIB2
FBRSL1 BCAS2 DENND2C PLEKHM1P1 ARHGAP27P1 PAWR TMEM266 PCTP LOC253044 LINGO1 RNF126P1 NOG ANKFN1 PHACTR3 NELFCD SLMO2-ATP5E PRELID3B TUBB1 CTSZ ATP5F1E LYPLAL1 TGFB2-AS1 LYPLAL1-AS1 TGFB2 RRP15
LINC00597 PSTPIP1 TBC1D2B NR2E3 KCTD3 SMURF2 NRAS CSDE1 MIR646HG CDH26 MIR4533 AMPD1 CLTC SLC27A6 MMP16 RIPK2 LINC00210 LY6H ETFA EMILIN3 LPIN3 PLCG1 ACSBG1 PPP1R3D FAM217B
SYCP2 TMEM100 HYKK CHRNA5 IREB2 PSMA4 SNX33 CSPG4 NFATC2 MIR3194 GNAS OSGIN2 CHRNA3 CHRNB4 CENPF RUNX1T1 RAB22A RCN2 APCDD1L APCDD1L-DT PRKCA MYO9A VAPB MMD ST20-AS1
MTHFS ST20-MTHFS ST20 TMEM64 MINAR1 TOM1L1 COX11 LOC100500773 GDF6 CRABP1 HCN4 TOP1 DNAJA4 SKIC8 HEXA-AS1 CHD6 LOC100288748 NEIL1 MIR631 MAN2C1 GOLGA6D GOLGA6C PRMT2IP COMMD4 PLEKHF2
NEO1 IMP3 CTSH MORF4L1 MIR184 TMED3 GOLGA6A ADAMTS7 NPEPL1 STX16-NPEPL1 STX16 MIR296 MIR298 GNAS-AS1 CALB1 DECR1 REC114 TBC1D21 NPTN INSYN1 CD276 LINC00534 TMEM202 ADPGK-AS1 MIR630
HIGD2B NBN HMG20A STOML1 REXO1L1P LOXL1-AS1 LOXL1 ARIH1 MIR4325 RASGRF1 TSPYL5 DPH7 MRPL41 STXBP4 HLF LINC00927 NECAB1 BCL2A1 UACA OTUD6B PEAK1 MIR4661 SLC26A7 MTDH CELF6
PKM SENP8 PARP6 GRAMD2A ANKRD34C LINC01298 UBE2Q2 INTS8 NDUFAF6 TP53INP1 CCNE2 HEXA MIR3150B MIR3150A PPCDC SCAMP5 ADPGK BBS4 SNUPN SIN3A PTPN9 LOC283731 TSHB TSPAN2 ISLR2
ISLR STRA6 PPP4R1L LOC646938 UBL7 UBL7-DT GOLGA6B PIP4P2 C8orf88 ESRP1 SPO11 MTRNR2L3 CEP112 NME2 NME1-NME2 NME1 USH2A SEMA7A LOC729739 CYP11A1 PNPLA7 UTP18 IL16 CPQ ZFAND6
FAH MTERF3 TLNRD1 MESD MIR4514 CFAP161 MIR875 MIR599 COX6C RGS22 CTHRC1 ESR1 SLC25A32 FZD6 RPL30 SNORA72 RIDA ERICH5 RNF19A EDC3 CLK3 LAPTM4B ARID3B LINC02089 CIMIP1
CTCFL PCK1 MIR4532 ZBP1 PMEPA1 PTDSS1 LOC729911 CCDC33 CFAP418 STARD5 TMC3 SOBP SCAMP2 FAM219B MPI COX5A RPP25 DCAF13 RBM38 PABPC1 SLEAR RAE1 FBXO43 POLR2K ZHX3
ANKRD46 MIR4471 ARNT2 KCNS2 ABHD17C TBX21 TBKBP1 MIR549A KIF2B MIR3151 BAALC-AS1 BAALC-AS2 KPNB1 POP1 CYP1A1 LMAN1L CYP1A2 ULK3 CPLX3 MIR4513 CSK MATN2 FOXA1 ATP6V1C1 PDE9A
DNM1P41 DPY19L4 DSCAM-AS1 MIR4760 LINC00323 DSCAM-IT1 PLAC4 MIR3197 BACE2 MX2 MX1 FAM3B RIPK4 LINC00479 LINC00111 LINC00112 SYCP1 PHTF1 SLC25A24 SAXO2 MEX3B SRGAP2B YWHAZ ARHGAP24 GEM
CDH17 LINC02906 TMEM67 CIBAR1 RBM12B-AS1 RBM12B NBPF4 SPAG1 PDP1 MIR378D2 PCP4 CIBAR1-DT SNX31 MBTD1 SEPTIN14P20 TRIQK KCNK2 MRPL10 OSBPL7 SCRN2 LRRC46 SP6 BAALC OSR2 ELK2AP
DYNC1H1 STK3 AZIN1 MIR548A3 MIR548D1 MIR548AA1 TFF3 ZNF295-AS1 ZBTB21 ABCG1 TFF2 PRDM15 RSPH1 TFF1 TMPRSS3 UBASH3A FSBP RAD54B UMODL1-AS1 GOLGA6L4 EFL1 NACA4P LOC440300 GOLGA2P7 MIR4515
TM6SF1 ZNF706 MIR5680 IGSF5 CPEB1 LOC283692 LOC338963 AP3B2 LOC283693 WHAMM FSD2 SCARNA15 SDC2 PCDH15 DCSTAMP LRP12 FLJ46284 CEMIP SLC37A1 NIPAL2 KLF10 RRM2B ESRRG DLG2 MIR9-3HG
LINC00928 RHCG MIR9-3 GRIA3 B3GALT5 DSCAM RAMAC HTR2A GOLGA6L5P C15orf40 BTBD1 SP2 CDK5RAP3 PNPO PRR15L MIR152 COPZ2 VPS13B RSPO2 CA10 PEX11A PLIN1 ESD MESP1 MESP2
WDR93 MIR5094 ANPEP ARPIN ARPIN-AP3S2 AP3S2 BNC1 HDGFL3 TICRR NTSR1 HELZ2 HDDC3 SV2B MAN2A2 FES FURIN UNC45A RCCD1 PRC1-AS1 PRC1 DPYS VPS33B MIR1203 SNX11 LINC00029
LINC01056 UBR5 C2CD2 SPAG9 PPDPF RLBP1 FANCI ABHD2 POLG MRPS11 MRPL46 BLM LINC00659 PCMTD2 FNDC11 PTK6 SRMS ENY2 NUDCD1 OGFR MRGBP COL9A3 DPH3P1 TCFL5 DIDO1
BHLHE23 EEF1A2 GID8 SLC17A9 SH3BGR LCA5L ODF1 SOX18 C20orf204 DET1 AEN MIR1179 MIR3529 MIR7-2 ISG20 GET1 MIR124-3 RGS19 LKAAEAR1 NPBWR2 PRPF6 ZNF512B SAMD10 UCKL1-AS1 SH3GL3
CBX1 NFE2L1 LINC00114 ETS2 UBE2Q2P16 EDN3 KCNJ15 CHRNA4 TCEA2 MFGE8 ACAN HAPLN3 CIP2A DSCR10 HAR1B HAR1A KIF7 MIR4326 ARFGAP1 MYT1 FLJ16779 YTHDF1 ATP1A1 ATP1A1-AS1 NMB
LINC00933 WDR73 RIMS2 NKAIN4 BIRC7 MIR3196 ZSCAN2 SCAND2P EIF3E SPATA17 NTRK3-AS1 TRHR LOC63930 PSMG1 MIR548AP BRWD1-AS1 GMEB2 KCNQ2 ZGPAT COL20A1 MIR647 MIR1914 UCKL1 TPD52L2 ABHD16B
HMGN1 MIR941-3 MIR941-2 MIR941-1 MIR941-4 DNAJC5 CRTC3 AKAP13 ZNF831 PDE8A B3GALT5-AS1 ALPK3 SLCO4A1-AS1 SLCO4A1 PML LRRC69 PAPOLA UBE2Q2P1 PSMA7 SS18L1 LSM14B TOB1-AS1 TOB1 EMC2 DCP2
MTG2 DZIP3 AK7 SLC28A1 LOC653513 PFN1P2 IDH2 MIR133A2 MIR1-1HG MIR1-1 CRMA EFL1P1 NGRN SEC11A GABARAPL3 BRWD1 KIAA1614 ZNF592 STX6 LINC01699 MR1 IER5 MIR1257 SYBU SLCO3A1
FAM174B ZNF710 KCNV1 ARFRP1 HRH3 TNFRSF6B GDPGP1 CIB1 SEMA4B TTLL13 RTEL1-TNFRSF6B RTEL1 STMN3 LIME1 SLC2A4RG LETR1 LINC00924 LRRC37A3 C15orf32 ST8SIA2 LINC00930 ZNF774 RGMA NCALD ABRA
GRHL2 TMEM74 UQCRB LINC00923 HOMER2 ZBTB46 LOC100507217 LOC642423 XIAP MIR4758 ANGPT1 RBBP8NL MIR3175 EBAG9 RPS21 CABLES2 PPIAL4E IQGAP1 PKHD1L1 OSBPL2 ZFPM2 ASB9P1 THOC2 GATA5 XPR1
ADRM1 LAMA5 TAF4 ARRDC4 CHD2 MCC GSTM2 OPRL1 SACK1A-AS1 ATRNL1 ZHX2 SELENOS LOC100507472 SNRPA1 NR2F2 MIR1469 OXR1 SOX9 DERL1 GCNT7 RTF2 FAM209B FAM209A HAS2-AS1 HAS2
AURKA CASS4 CSTF1 MIMS2 DYRK3 MAPKAPK2 IL10 IL20 IL19 SACK1A MIR4663 TBC1D31 C8orf76 TTLL6 CALCOCO2 ATP5MC1 GIP SNF8 UBE2Z IGF2BP1 MIR4714 CD55 IL24 SPATA8 KLHL38
PHOSPHO1 FLJ40194 GNGT2 ABI3 B4GALNT2 CR2 SKAP1 MCTP2 FAM169BP ALDH1A3 CR1L LRRK1 PFKFB2 YOD1 CR1 C4BPA C4BPB FCMR FCAMR PIGR C1orf116 RASSF5 UMODL1 SYNM LRRC28
TFAP2C TTC23 TM2D3 LYSMD4 ANXA13 FER1L6-AS1 LINS1 MC3R ASB7 RNF139 TYW2 DNM1P46 CHSY1 PGPEP1L ATAD2 MEF2A ZHX1 ZHX1-C8orf76 NBPF14 NTAQ1 CRNN NGFR TSHZ2 IGF1R OR4F15
OR4F6 VIRMA EIF2D TARS3 FAM91A1 NBPF15 CBLN4 ZNF652 PHB1 UBE2T MTSS1 NDUFB9 TATDN1 CDH4 PCSK6 PRPF18 BEND7 FBXO32 LINC00964 ZNF572 SQLE ADAMTSL3 IKBKE NXPH3 TMEM65
CTSE GPR37L1 SPATA41 FLG FLG2 FER1L6 SNTB1 CYB5R1 KDM5B PCAT6 ADIPOR1 LRCH1 AVPR1B RUMY1 SLC35B1 ADAMTS17 SPOP PTPRVP PTPN7 ARL8A CERS3 ADORA1 MYOG PPFIA4 SLC45A3
TRIB1 BTG2 BTG2-DT DNMT3L CHIT1 CHI3L1 ICOSLG LOC148709 MGAT4EP RABIF PPP1R12B SRGAP2 LEMD1-AS1 SLC60A1 MIR135B CDK18 LEMD1 LOC284578 FAM117A RPTN TCHHL1 S100A11 TCHH HRNR ELK4
LOC284581 SLC26A9 CFAP410 PFKL AIRE OR4F13P LRRN2 PM20D1 SOX13 RAB29 MSI2 SLC41A1 NUCKS1 TMEM183A LGR6 ZBED6 FMOD OPTC KLHL12 PRELP LAX1 ETNK2 REN MYBPH TMEM81
SNORA77 LINC00260 NUAK2 DSTYK NSMCE2 S100A10 THEM5 THEM4 LINC00628 TMCC2 LINGO4 TDRKH ATP2B4 C2CD4D LOC100132111 RIIAD1 OAZ3 MRPL9 LINC00303 TMPRSS2

Low copy number (1705):
TLE5, FCRL1, FCRL2, FCRL3, CD5L, AP2A2, TM9SF2, ACLY, MYO1B, STIL, OR10K1, ECHDC1, SHISA4, TIMM17A, MIR1231, RNPEP, ELF3, IPO9, MAP1S, UNC13A, FCHO1, OR10R2, OR6K6, OR6N2, OR6N1,
OR6K2, OR6K3, OR10Z1, OR10X1, OR6P1, DPH6-DT, CFAP126, MPZ, SDHC, GLB1L2, CETP, MYB, ADCY10, CREG1, TIPRL, ANKRD36BP1, SFT2D2, MPC2, STYXL2, LOC100505795, LOC440700, MIR3658, FAM78B, MIR921, NXNL1,
MVB12A, BST2, PLVAP, NR2F6, OCEL1, USE1, DDA1, GTPBP3, MRPL34, ANO8, PGLS, SLC27A1, NIBAN3, USHBP1, ANKLE1, BABAM1, ABHD8, AIM2, FCER1G, NIT1, KLHDC9, B4GALT3, ITLN2, ITLN1, IFI16,
TOMM40L, PFDN2, MIR5187, UFC1, APOA2, ARHGAP30, USF1, NECTIN4, DEDD, USP21, ADAMTS4, NDUFS2, NR1I3, PPOX, PCP4L1, TSTD1, LINC01133, LY9, OR10J3, DUSP23, KCNJ10, PIGM, SLAMF7, CFAP45, DCAF8,
SUMO1P3, OR10J1, ATP1A2, CRP, VSIG8, PEA15, NHLH1, CASQ1, CADM3-AS1, ACKR1, CADM3, NCSTN, PEX19, OR10J5, APCS, MNDA, OR6Y1, F11R, RPL31P11, MIR4654, RGS5, FCRLB, DUSP12, C1orf226, SPATA46,
UHMK1, MIR556, FCRLA, RGS4, HSD17B7, ZNF648, NAV1, TBX19, EPHB2, RCSD1, LMOD1, CD247, CD84, LMX1A, TMCO1, PSMD13, TMEM221, COLGALT1, SPTA1, FCRL6, IGSF8, IGSF9, KCNJ9, SLAMF6, TAGLN2,
COPA, PYHIN1, POTEA, FNTA, HGSNAT, HOOK3, POMK, FCER1A, OLFML2B, SH2D1B, NUF2, CCDC190, TEDDM1, GLUL, LINC00272, COP1, ATF6, PRAM1, ZNF414, ADAMTS10, GPR161, UAP1, MGC45800, MIR1305, POU2F1,
MYO9B, SLAMF9, SNHG28, SLAMF8, SLAMF1, ANGPTL1, TEX35, MIR4424, C1orf220, SEC14L1P1, C11orf96, HSD17B12, ACCS, OR2Z1, ACTL9, CACNA1D, OR1M1, OR7G2, OR7G3, OR7G1, ZNF558, MUC16, MBD3L1, ZNF426, PIN1,
UBL5, OR7D2, ZNF562, ZNF561, ZNF266, ZNF561-AS1, ZNF812P, OR7D4, ZNF846, OR7E24, ZNF699, ZNF559, ZNF177, ZNF559-ZNF177, FBXL12, CD320, HNRNPM, NDUFA7, RPS28, MIR4999, ANGPTL4, RAB11B-AS1, RAB11B, MARCHF2, CERS4,
CLEC4G, CD209, CLEC4GP1, HSD11B1, G0S2, MIR205HG, CD34, MIR205, IRF6, TRAF3IP3, C1orf74, BATF3, TATDN3, FLVCR1-DT, FLVCR1, ANGEL2, VASH2, KANK3, LOC100128573, TLE2, RPS6KC1, VANGL2, LINC00467, NEK2, RCOR3,
SERTAD4-AS1, SERTAD4, RALGPS2, EXT2, ACCSL, MPZL1, ZNF560, ZNF121, MIR4260, FCGR2A, HSPA6, NEUROD2, TCAP, PNMT, STARD3, OR4A5, PPP1R1B, OR4C46, PGAP3, MIEN1, MIR4728, CDK12, MYO1F, TRAPPC5, XAB2,
MCEMP1, RETN, PCP2, PET100, STXBP2, FCER2, CLEC4M, SYT14, DCAF6, MIR29C, MIR29B2, LOC148696, UTP25, NENF, PACC1, SNORA16B, PPP2R5A, GARIN4, ATF3, NSL1, CAMSAP3, SAXO5, ZNF358, SCN9A, RXRG,
ALDH9A1, LINC00538, PROX1, TRAF5, EVI5L, FLJ22184, LYPLA2P2, RD3, SLC30A1, MIR3122, DTL, ALX4, MBD3L2, MBD3L3, MBD3L4, MBD3L5, ZNF557, CTXN1, TIMM44, ELAVL1, LRG1, PLIN4, DPP9, DPP9-AS1, TIPE1,
MYDGF, ALKBH3-AS1, ALKBH3, ALKBH7, CLPP, PSPN, ACSBG2, ACER1, MAP3K15, MLLT1, OLFM2, MED1, STAC2, CACNB1, RPL19, ARL5C, ZPBP2, GSDMB, CACNA1E, FBXO47, LRRC37A11P, SPMAP1, MIR4727, SNORA21, CWC25,
PIP4K2B, PSMB3, ARHGEF18, GRB7, PRSS54, CD82, ZNHIT6, ODF2L, CLCA1, MIR4747, UHRF1, SH3GLB1, SYT13, TP53I11, CAMK1G, DDR2, KDM4B, OR5AK2, OR5AK4P, FLJ31662, SH2D3A, GPR108, TRIP10, GTF2F1, CNN3,
MCOLN1, MIR3940, KHSRP, ABCD3, LINC01364, LMO4, PEX11G, GNA11, LINC01140, MGST3, ARHGAP29, SLC35A3, MIR760, GCLM, DNTTIP2, CCL25, MIR423, MIR3184, NSRP1, SLC6A4, BLMH, GOSR1, FLJ25758, INTS7, NKAIN3,
PLIN3, TICAM1, C1orf146, BTBD8, EPHX4, MIR7-3, MIR7-3HG, LOC100129046, ARL2BP, CCL22, PSME3IP1, RSPRY1, COQ9, POLR2C, CCDC102A, DOK4, ADGRG1, ADGRG5, CCL17, CIAPIN1, SH3GL1, KATNB1, C22orf46P, MIR4746, SNAPC2,
TGFBR3L, LRRC8E, GPR179, MRPL45, MIR4726, MIR4734, PCGF2, MLLT6, CISD3, TOB2, PHF5A, TEF, CSDC2, PMM1, SEMA6B, POLR3H, CHADL, XRCC6, ACO2, DESI1, ZC3H7B, F3, OR5AS1, OR5F1, OR5D18,
OR5L2, OR7E5P, OR10AG1, TRIM51, OR5D16, USB1, ZNF319, MMP15, CSNK2A2, CFAP20, LRRC8C-DT, LRRC8B, LRRC8C, ZNF326, GEMIN8P4, NDUFA11, VMAC, CAPS, NOL12, GGA1, SH3BP1, CDC42EP1, LGALS2, LGALS1, CFAP263,
NRTN, LINC02716, LOC100507384, PRR22, GBP1P1, CATSPERD, MICOS13, RPL36, HSD11B1L, MFNG, LONP1, CARD10, SNU13, MIR5698, PLXDC1, FBXL20, ORMDL3, IKZF3, LRRC3C, GSDMA, PSMD3, CSF3, OR8J3, OR8H3, OR8K5,
OR8H2, OR8I2, LASP1NB, LOC100131347, RPL23, RPAP2, ZNRF4, FNBP1L, SAFB2, GFI1, CCN1, CLCA3P, PLPPR4, PRUNE2, SNORD21, RPL5, SNORA66, LOC221122, SMYD2, VCAM1, APOBEC3C, LRRC52, PLXNA2, FCGR3A, TNFSF14,
OR5M1, OR5AP2, OR5AR1, OR9G1, OR9G9, OR9G4, RWDD3, TUBB4A, TLCD4, C3, SLC25A23, SLC25A41, LOC729970, OR5J2, LPGAT1, VAV1, DENND1C, RASAL2, MIR553, CRB3, LRRC39, GPR88, LINC01349, LNX2, SLC71A1,
TMIGD1, DBT, RTCA, TBC1D29P, CPD, HSPA7, FCGR2C, ARRDC5, HSP90B3P, CDC7, INSR, ADGRG3, CX3CL1, DRC7, CHAF1A, OR4A16, OR4A15, TRIM51HP, OR4C16, EPOP, SOCS7, L3MBTL2, PLIN5, RANGAP1, CPNE2,
LOC100128568, RANBP3, RFX2, OR5D13, OR5D14, OR5L1, OR5I1, OR5W2, SELENOF, SNORD43, SNORD83A, SNORD83B, SNORD139, ATF4, RPS19BP1, IFT27, LL22NC01-81G9.3, CYTH4, MIR659, MIR658, RAC2, CSF2RB, CIMIP4, TST, NCF4,
MPST, GBP7, SSTR3, GTF2B, ANKRD54, GALR3, IL2RB, DR1, NUDT4B, LOC100131564, H1-0, GCAT, PDXP, DUS3L, NR1D1, RARA, CDC6, TMED5, CCDC18, NOS1AP, GLMN, NLRC5, HFM1, TINCR, APOBEC3D,
CD244, DIPK1A, PBX1, EXTL2, CLCA2, SLC44A3, APLNR, LRRC55, EIF3L, FRRS1, DPH5, LOC400794, TNFSF9, CD70, TRMT13, PRG2, PRG3, OR5M10, OR5M11, OR5T2, OR5T3, KIRREL1, FBN3, EFCAB5, SH3GL1P2,
FCGR3B, ADGRE4P, OR4C15, HDGFL2, MIR3162, OR4D11, OSBP, OR4D9, MAP2K7, DNAJB7, MIR4766, ST13, XPNPEP3, SLC25A17, BARHL2, GBP5, HS2ST1, ARGFXP2, RHOT1, PTPRS, SPMIP8, GBP2, GBP1, CCDC134, RBMXL1,
PKN2, MIR33A, SLC43A1, TIMM10, GBP6, SEPTIN3, THRA, RAPGEFL1, WIPF2, SMIM45, MTF2, TAFA5, CHST1, CRLF3, SHISA8, SREBF2, CENPM, CDC14A, MAFF, APOBEC3G, APOBEC3F, TMEM184B, CSNK1E, CBX7, C22orf23,
POLR2F, MICALL1, CD46, KYAT3, P2RX3, SSRP1, CNOT12, PRDM11, SLC30A7, S1PR1, ENTHD1, FAM111A, OR5A2, OR5A1, OR5AN1, MPEG1, DTX4, SLC43A3, EVI5, OR8U3, OR8J1, OR8U1, OR8H1, OR8K3, OR5M8,
OR5M9, OR5M3, OR5T1, OR8K1, TMEM98, PNPLA6, SLC16A8, WBP2NL, MIR632, C17orf75, BAIAP2L2, DNAJA1P5, CBX6, DMC1, KDELR3, FAM111B, BRDT, PATL1, OR4D10, FUT6, ZNF644, SLFN14, PEX12, SNORD7, RBX1,
LOC100506472, TAB1, RPL3, MIEF1, MGAT3, CNGB1, GBP4, ZNF317, PVALB, C1QTNF6, KCTD17, CNTN5, TMPRSS6, RTN4RL2, SMTNL1, GLYATL1, CLP1, TMX2, SELENOH, MIR130A, SERPING1, YPEL4, BTBD18, ZDHHC5, MED19,
ISX, MSL1, CASC3, PALMD, DUSP14, MED24, C17orf78, LASP1, MIR3909, TOM1, SAFB, CD48, NLE1, RAD51D, FNDC8, SLC35G3, UNC45B, APOBEC3H, SLFN12L, MIR4534, SOX10, DDX17, TLE6, LOC100130899, LRRC37BP1,
CCL2, CCL11, CCL8, UBE2L6, PICK1, PSMD11, CDK5R1, ZNF207, HNF1B, UCK2, DDAH1, DDX52, NPTXR, DNAL4, FAM227A, CBY1, TOMM22, JOSD1, SUN2, TSPAN18, HMGXB4, LINC00290, FUT3, LHX1, FUT5,
KCNH1, LOC440434, SRCIN1, LRRC8D, AP2B1, MIR1281, SASS6, CACNA1I, CACNG2, PLEKHJ1, MIR1227, AMH, MIR4321, CTNND1, GLYAT, GLYATL2, CCL16, CCL23, CCL15, CCL18, CCL3, MCM5, TNFRSF13C, RASD2, FCGR2B,
APOL6, ZNF830, LIG3, CCT6B, RFFL, RAD51L3-RFFL, TMEM132E-DT, LOC440028, CLCA4, SWAP70, ADSL, PHETA2, SMDT1, NAGA, LYZL6, CCL5, HEATR9, ZNF556, ZNF554, ZNF555, ZNF57, ZNF77, DNAJC6, USO1, TUSC7,
CCL7, AA06, SPACA3, YWHAEP7, GRAP2, CYP2D6, CYP2D7, SYNRG, MYO1D, LMNB2, TIMM13, SPPL2B, LSM7, GADD45B, SGTA, SLC39A3, DIRAS1, PRB1, SH3GL1P1, LRRC37B, SUZ12, OAZ1, JSRP1, PEAK3, LINGO3,
RNPC3, PLLP, MRTFA, GAS2L2, MMP28, PGBDF, RASL10B, TAF15, UBXN6, G3BP2, MIR2909, ARHGAP23, ACTG1P4, SLFN5, AMY2B, RHBDL3, OGFRP1, PDGFB, TCF20, THOP1, SF3A2, MEI1, ELFN2, TMX2-CTNND1, TRIOBP,
CCL14, CCL15-CCL14, TMEM132E, ADM, MTRNR2L8, MIR4485, SBF2-AS1, CCL4, TMEM170A, NDUFA6, RDM1, AGL, MCHR1, OLFM3, OR4D6, SACK1F, DOT1L, SSH2, TMEM9B, SCUBE2, KRT8P41, NRIP3, MIR5691, C11orf16, WEE1,
ASCL3, LOC100129620, TMPRSS9, GTPBP1, SNORA3A, RPL27A, SNORA3B, TRIM66, AKIP1, SLFN11, AATF, DHRS11, MRM1, PIGW, ZNHIT3, GGNBP2, ZFP91, ZFP91-CNTF, CNTF, TEFM, OR9Q2, OR10W1, OR10Q1, OR9I1, OR6Q1,
DPRXP4, ADAP2, HMOX1, APOL5, MB, LYVE1, RNF141, ZBED5, SNORD97, EIF4G2, ZBED5-AS1, SIGIRR, PKP3, IZUMO4, MIR4299, NDUFA6-DT, ZNF143, LOC644656, CEND1, PIDD1, CCL13, SLC25A22, RPLP2, POLR2L, SNORA52,
TSPAN4, CCL1, LOC171391, CHID1, GATD1, EPS8L2, HRAS, RASSF7, LRRC56, LMNTD2, LSAMP, OR1S1, OR1S2, MIR138-2, KCNJ4, UTP6, COPRS, RNU12, ATP5MGL, CYB5R3, A4GALT, RIC3, ZNF92, ARSB, SLFN12,
KIFC3, AP3D1, SYNGR1, CNN2, LOC283194, MIR4733, LPXN, OR5B21, OR5B2, OR5B12, ATAD5, NLRP10, OR5B3, OR5B17, OR10A6, OR10A2, OR10A4, OR2D2, OR2D3, RBMXL2, ZNF214, CYB5R2, SNORA23, IPO7, RNF135,
GAMT, DAZAP1, RPS15, PCSK4, REEP6, ADAMTSL5, C19orf25, APC2, MBD3, MEX3D, CSNK2A3, CTR9, OR8U8, NLRP14, MOB3A, NLRP6, ADAT3, SCAMP4, PGGHG, IFITM5, EFNA2, FAM174C, POLDIP3, CD151, CRACR2B,
PNPLA2, RNH1, MIR210, MIR210HG, LOC143666, SCT, IRF7, CDHR5, PTDSS2, MT3, MT4, BBS2, MT2A, MT1L, MT1M, MT1E, MT1A, MT1DP, MT1JP, MT1F, MT1B, MT1X, MT1H, MT1G, MT1IP,
SLC12A3, HERPUD1, DENND5A, EIF3F, R3HDM4, STK33, ARFGAP3, SLFN13, MISP, PALM, MIR4745, ARHGAP45, AZU1, PTBP1, MIR3187, PLPPR3, ABCA7, TMEM80, DRD4, GRIN3B, TMEM259, WDR18, OR5P3, OR9Q1, OR10A3,
OR6A2, OR2AG1, OVCH2, SMPD1, APBB1, CAVIN3, CNGA4, CCKBR, OR10A5, MRPL17, GVINP1, NDUFS7, LOC100129138, MUM1, PLK5, UQCR11, IRAG1-AS1, MKNK2, CSNK1G2-AS1, BTBD2, IFITM2, IFITM3, IFITM1, ATP5F1D, MIDN,
KRTAP5-AS1, KRTAP5-4, KRTAP5-1, KRTAP5-2, DUSP8, CFD, ELANE, PRTN3, MED16, CIRBP-AS1, PHRF1, AMFR, NUDT21, OGFOD1, MIR3935, GNAO1-AS1, LOC283856, GNAO1, TERB1, DYNC1LI2, NAE1, CA7, CIAO2B, CES4A, PDP2,
CDH16, RRAD, ANO9, TRIM48, POLRMT, HCN2, RNF126, FGF22, BSG, BCAR3, POLR2E, OR7E12P, ZNF195, DEAF1, MRGPRG, MRGPRE, MRGPRG-AS1, ADGRE1, CACTIN-AS1, TBXA2R, GIPC3, OR56A4, OR56A1, OR2AG2, TRIM3,
RRP8, TIMM10B, ILK, ARFIP2, C11orf42, FHIP1B, OR52W1, OR52B2, GRM5-AS1, MIR193A, MIR4725, MIR365B, COL24A1, TAF10, DCHS1, TPP1, RHOG, PGAP2, USP47, KRTAP5-5, TRPM5, CD81, TSSC4, TSPAN32, ASCL2,
C11orf21, KCNQ1DN, NAALAD2, CHORDC1, CTSD, IFITM10, RBFOX2, MIR4686, TH, INS, TUB, AMPD3, CSNK1G2, CAPNS2, ABHD17A, KLF16, KRTAP5-3, CIRBP, LOC100506082, GABRA3, CHRNA10, NUP98, ART1, DNAJA2, APOL2,
CDH5, LINC00920, BEAN1, TJP3, NUP93, APBA3, MATK, MRPL54, RAX2, NMRK2, CACTIN, PIP5K1C, CES3, PHAF1, CBFB, DOHH, GOT2, LMO1, MFSD12, TEKTIP1, HMG20B, OR52N2, OR52E6, GPX4, GZMM,
CDC34, TPGS1, CIMAP1D, MADCAM1, NETO2, EP300, TRIM6, TRIM6-TRIM34, TSSC2, TRIM5, TRIM34, KISS1R, MIR4687, LAMB3, OR56B4, HPX, SUZ12P1, MIR548AL, OR52I2, OR52I1, OR51E2, TRIM68, FAM99B, OR51D1, KRTAP5-6,
FOLH1B, OR52E4, OR52K1, TRIM21, OR56A3, OR56A5, GNA15, S1PR4, NCLN, N4BP1, OR52B4, RRM1, OR51F1, IGF2, INS-IGF2, MIR483, IGF2-AS, ABCC11, SIAH1, LOC100507577, TRIM64, PACSIN2, SLC6A2, LPCAT2, MIR4490,
CBARP, OR51E1, TNNT3, TSPO, ART5, TALDO1, MIR4298, TTLL1, TK2, PHLDA2, NAP1L4, CARS1, SNORA54, CDKN1C, HDIP1, SLC67A1-AS, SLC67A1, CMTM2, CMTM3, CKLF, CMTM1, CMTM4, CKLF-CMTM1, APOL1, MYLK3,
VPS35, ORC6, ATCAY, SYT8, TNNI2, LSP1, MCAT, COL11A1, BIK, B4GALNT4, SMIM24, FZR1, FAM76B, CEP57, PRSS57, C2CD4C, TOLLIP-DT, PARVG, MUC2, TOLLIP, OR51I1, OR51B4, OR52B6, OR51B6, OR51B2,
OR51M1, SLC36A4, UBQLN3, UBQLNL, OR52H1, OR52N4, OR52D1, OR56B1, LOC100288123, MIR1909, REXO1, MUC6, ARID3A, MIR4724, VSTM5, MED17, TRIM77, FZD4, OR7E2P, ZFR2, HEPHL1, IZUMO1R, FAM99A, OR52K2, OR52M1,
SERHL, KCNQ1OT1, CELF5, TNRC6B, OR51T1, OR51F2, OR52R1, OR51S1, OR51G2, OR51G1, RRP7A, CTSC, PIWIL4, TTLL12, GPT2, INTS4P2, PNPLA3, ABCA4, JRKL, MIR1260B, CCDC82, OR52L1, MTNR1B, RMST, SLC2A9,
MIR100, MIRLET7A2, C16orf78, CBLN1, FSTL3, IRX6, RTL6, MUC5B, OR51I2, OR51Q1, PHKB, CES2, SNORA8, SNORA1, SNORA32, SNORA18, MIR1304, SNORA40, TAF1D, SCARNA9, SNORA25, SNORD6, SNORD5, PKDREJ, GTSE1-DT,
CDPF1, TRMU, GTSE1, LOC100506368, DNHD1, TADA2A, PPFIBP2, PANX1, TTC38, KDM4E, KDM4D, CWC15, SRSF8, OR52J3, OR52E2, MMP26, OR51L1, HBB, HBBP1, HBD, HBE1, OR52A1, OR52A5, ANKRD49, MRE11,
GPR83, C11orf40, TCF3, LONP2, APOL3, C11orf97, BRSK2, ALG14, APOOP5, MRPL23, ANKRD26P1, ATP1A4, TMEM41B, SAMM50, CES1P2, MIR4493, OLFML1, ABCC12, UPK3A, PPARA, HHAT, PLPP2, EFCAB6-AS1, MIR4762, LINC00207,
LINC00229, LRRC37A2, BSX, LOC341056, HSPA8, CRTAM, CLMP, WNT7B, CEP295, BKGD, CES5A, TMEM135, OR51V1, HBG1, TRIM49C, IRAG1, TENM3, NUP50-DT, KIAA0930, MIR1249, MMP2, RAB38, PRR34-AS1, PRR34, LINC00899,
LOC730668, CDH11, LOC441242, SHCBP1, ITFG1, ZNF215, OR8D4, OR6X1, OR4D5, OR6T1, DENND2B, SYT9, BLID, MIR125B1, MIRLET7A3, MIRLET7B, MIR4763, RIBC2, SMC1B, OR10S1, VWA5A, OR8G2P, TYR, SPMAP2, TRIM22,
PLA2G6, AMOTL1, JHY, RAB11FIP4, RABL2B, UBTFL1, TMEM225, MIR3619, TRIM29, FAT3, JRKL-AS1, OR6M1, MTMR2, DEUP1, OAF, MIR3692, ZNF202, IRX3, IRX5, CRNDE, FUT4, OR10G4, OR10G7, OR10G9, OR8B2,
OR8B3, OR8B8, OR10G8, OR8D2, OR8G5, OR8G1, OR8D1, MPPED1, ONECUT3, OR8B4, CDH8, EVI2B, OMG, EVI2A, SC5D, SESN3, TBCEL, APOL4, NFIC, FYRD1, PANX3, SIAE, OR8B12, OR8A1, NOX4,
TLCD5, LOC649133, PARVB, SLC2A13, NFAM1, ROBO4, MIR100HG, SPA17, MIR4466, MIER2, HEPN1, HEPACAM, LOC643802, MIR4535, HBG2, CERK, ROBO3, SULT4A1, CYLD, SCAPER, LINC00922, NUP50, ESAM, NRGN, VSIG2,
MIR548W, H19, MIR675, MRPL23-AS1, POU2F3, PNPLA5, AKTIP, TMEM242, NSF, SMCO4, NOX3, CCDC15, RNF214, SIRAL2, SHISAL1, TFB1M, CLDN20, ATXN10, SERAC1, RPGRIP1L, ENDOD1, MIRLET7BHG, GTF2H5, PTPN14, NOD2,
SNX20, SALL1, PTH1R, NECTIN1, PRSS42P, SPATA45, MSANTD2, MAS1, TMEM218, TRPC2, LINC00898, TBC1D3H, FBLN1, BRD7, ADCY7, OR52E8, LINC00919, TOX3, ARHGAP42, CEP126, SYNJ2-IT1, HEATR3, CNEP1R1, STK11, RRP7BP,
SBNO2, NRADDP, GRAMD4, CCDC12, MYL3, ANGPTL5, FRMPD4, LOC729603, MRPL18, PNLDC1, TCP1, SNORA29, SNORA20, AIRN, ATP8B3, APOA4, GRAMD1B, CFAP300, ACAT2, LOC100129518, FEZ1, PCSK7, TAGLN, LOC100652768, LRRC37A,
TECTA, CASC16, LINC02911, TIAM2, SIK3-IT1
